Organism: Homo sapiens
Source: DisGeNET, all sources
Class: Disease or Syndrome

Score 0.1 to 0.3 (1):
- BAX (BCL2 associated X, apoptosis regulator)

Score below 0.1, mostly text-mined (111):
IFNG, P2RX7, GPAT3, HSPA4, IL1B, TLR2, TLR9, CASP1, CD9, CTSC, DHFR, EMP1, IDO1, CD99, MIF, CCL2, TLR4, TNF, IL18R1, EBI3, NLRP3, ACO1, ALOX12, BRCA1, C3,
CD44, CCR1, CCR5, MAPK14, CSF2, CTSB, DYNC1H1, EGFR, F2R, FDPS, FUT2, FUT3, GABPA, HLA-A, HLA-C, HLA-DRB1, HMGB1, HSPD1, DNAJB1, HSPG2, ICAM1, IFNA1, IFNA13, IGHG3, IL1A,
IL2, IL4, IL6, CXCL8, IL10, IL15, IL17A, IRF3, MYO1B, MT-CO1, NFE2L2, OCA2, PRDX1, ABCB1, SERPINA1, PLP1, PSD, PTN, SKP1, SMARCB1, SOX2, TRIM21, TERC, TFRC, TGFB1,
TLR5, TPI1, TYMS, DGAT1, SOCS3, TMPRSS11D, GGPS1, GDF15, KEAP1, IGF2BP1, DCTN3, CHP1, PHB2, TBC1D9, UHRF1, RMC1, NOX4, IL22, HSPA14, TLR7, CPSF3, IL17D, RLFP1, IL21, HM13,
UNC93B1, GBP5, IMMP1L, CENPV, IL27, STING1, TICAM2, SERPINA13P, MIR132, TSL, MICA

Disease: Toxoplasmosis
UMLS: C0040558
